GO term: presynaptic endosome
Species: Sus scrofa
Database: Gene Ontology annotations
Description: An endosome present in the presynapse that fuses with endocytic vesicles arising in the presynaptic endocytic zone. This organelle is believed to be involved in regeneration of synaptic vesicles.
Identifier: GO:0098830
Parent terms: is a endosome; part of presynapse
Child terms with annotated genes: presynaptic endosome membrane (1)
Aspect: cellular component
Evidence codes: IBA biological aspect of ancestor; IEA electronic annotation

Genes annotated directly (4):
- SNX4 (sorting nexin 4): is active in, IEA
- PIK3C3 (phosphatidylinositol 3-kinase catalytic subunit type 3): is active in, IEA
- AP3D1 (adaptor related protein complex 3 subunit delta 1): is active in, IBA
- VAC14 (VAC14 component of PIKFYVE complex): is active in, IEA

Further genes annotated to more specific terms (1):
VAMP4
